Organism: Homo sapiens
Source: Probes & Drugs

Targets (31):
- ADRA1A (adrenoceptor alpha 1A): biochemical pActivity 5.22; cellular pActivity 7.82
- MAPT (microtubule associated protein tau): biochemical pActivity 7.0
- GMNN (geminin DNA replication inhibitor): biochemical pActivity 5.1
- OPRK1 (opioid receptor kappa 1): biochemical pActivity 5.23
- MEN1 (menin 1): biochemical pActivity 4.4
- NISCH (nischarin): biochemical pActivity 7.72
- KMT2A (lysine methyltransferase 2A): biochemical pActivity 4.4
- RORC (RAR related orphan receptor C): biochemical pActivity 4.75
- HIF1A (hypoxia inducible factor 1 subunit alpha): biochemical pActivity 5.0
- DRD3 (dopamine receptor D3): biochemical pActivity 4.7
- HTR2C (5-hydroxytryptamine receptor 2C): biochemical pActivity 5.0; cellular pActivity 5.98
- PMP22 (peripheral myelin protein 22): biochemical pActivity 4.17
- HTR2A (5-hydroxytryptamine receptor 2A): biochemical pActivity 5.81; cellular pActivity 6.07
- MAOA (monoamine oxidase A): biochemical pActivity 5.16
- ADRA2B (adrenoceptor alpha 2B): binding agent, agonist; biochemical pActivity 6.5; cellular pActivity 6.6
- ADRA2A (adrenoceptor alpha 2A): agonist, partial agonist; biochemical pActivity 7.3; cellular pActivity 7.28
- HSD17B10 (hydroxysteroid 17-beta dehydrogenase 10): biochemical pActivity 5.1
- ADRA2C (adrenoceptor alpha 2C): agonist; biochemical pActivity 6.2; cellular pActivity 6.03
- BLM (BLM RecQ like helicase): biochemical pActivity 4.05
- CHRM1 (cholinergic receptor muscarinic 1): biochemical pActivity 7.9
- CYP3A4 (cytochrome P450 family 3 subfamily A member 4): biochemical pActivity 4.9
- FFP: biochemical pActivity 4.05
- CYP2C19 (cytochrome P450 family 2 subfamily C member 19): biochemical pActivity 6.6
- LMNA (lamin A/C): biochemical pActivity 6.45
- HTR1A (5-hydroxytryptamine receptor 1A): biochemical pActivity 4.94; cellular pActivity 5.27
- AMPC: biochemical pActivity 4.6
- ADRA1D (adrenoceptor alpha 1D): biochemical pActivity 4.93
- CYP2D6 (cytochrome P450 family 2 subfamily D member 6 (gene/pseudogene)): biochemical pActivity 6.9
- HTR2B (5-hydroxytryptamine receptor 2B): biochemical pActivity 5.93; cellular pActivity 5.88
- CYP2C9 (cytochrome P450 family 2 subfamily C member 9): biochemical pActivity 4.5
- LEF: biochemical pActivity 4.9

Compound: GUANFACINE
